Organism: Xenopus tropicalis
Source: Alliance of Genome Resources disease annotations
Evidence codes: IEA electronic annotation

Associated genes (3):
- fgfr3 (fibroblast growth factor receptor 3 (achondroplasia, thanatophoric dwarfism)): implicated via orthology, IEA based on FGFR3 (Hsa)
- slc2a3 (solute carrier family 2 member 3): marker via orthology, IEA based on SLC2A3 (Hsa)
- tbc1d4 (TBC1 domain family member 4): implicated via orthology, IEA based on TBC1D4 (Hsa)

Further genes annotated to more specific terms (1):
fgfr2

Disease: acanthosis nigricans
A pigmentation disease characterized by velvety, darkening of the skin usually in intertriginous areas.
Identifier: DOID:3138
Synonyms: Acanthosis Nigrican; keratosis nigricans
Parent terms: is a pigmentation disease; is a Melanosis
Child terms with annotated genes: Beare-Stevenson cutis gyrata syndrome (1); Crouzon syndrome-acanthosis nigricans syndrome (1)
